# SF3A1

Organism: Homo sapiens
Source: miEAA, NPInter mature

microRNAs (17):
hsa-miR-192-3p hsa-miR-485-3p hsa-miR-615-3p hsa-miR-3129-5p hsa-miR-216a-3p hsa-miR-218-1-3p hsa-miR-892c-3p hsa-miR-450a-1-3p hsa-miR-4676-3p hsa-miR-6884-5p hsa-miR-744-3p hsa-miR-215-5p hsa-miR-4458 hsa-miR-3118 hsa-miR-193b-3p hsa-miR-452-3p hsa-miR-190b-5p
